# sensory perception of smell

Organism: Homo sapiens
Source: miEAA, miRPathDB GO Biological process mature

microRNAs (1):
hsa-miR-335-5p
